# host-mediated suppression of symbiont invasion

Organism: Drosophila melanogaster
Source: Gene Ontology annotations
Aspect: biological process
Evidence codes: HMP high-throughput mutant phenotype

A process in which a host inhibits or disrupts the entry of a symbiont into a host cell.

Genes annotated directly (4):
- betaCOP (Coat Protein (coatomer) beta): involved in, HMP PMID:30445201
- Rab1 (Rab1): involved in, HMP PMID:30445201
- Sar1 (Secretion-associated Ras-related 1): involved in, HMP PMID:30445201
- Vps2 (Vacuolar protein sorting 2): involved in, HMP PMID:30445201

Identifier: GO:0046597
Synonyms: blocking of symbiont entry into host cell; negative regulation of viral penetration into host cell; prevention of symbiont entry into host cell
Parent terms: is a innate immune response; is a host-mediated perturbation of symbiont process
